Relations of Homo sapiens ZNF271P in MSigDB transcription factor motif sets, through Pathway Commons

ZNF271P has its expression controlled by POU2F1; TCF3.